Organism: Homo sapiens
Source: Harmonizome dataset HMDB Metabolites of Enzymes
Set type: metabolite
Association: protein-metabolite associations by manual literature curation
Measurement: association by literature curation

Genes (34):
CD36, MTTP, CEL, PNLIP, DGAT2, MOGAT3, LIPE, CPT2, LIPF, MGLL, CPT1B, MOGAT1, CPT1A, APOA1, LIPA, PLB1, APOA5, LPL, SLC27A1, APOC3, MOGAT2, LIPC, APOE, PNLIPRP1, PNPLA3,
PNLIPRP2, APOB, P4HB, CES1, PNPLA4, LIPG, CETP, APOA4, DGAT1

Gene list: TG(20:3(5Z,8Z,11Z)/22:4(7Z,10Z,13Z,16Z)/22:1(13Z))
Link: http://www.hmdb.ca/metabolites/HMDB51248
